Organism: Mus musculus (genes given as human orthologs)
Source: Harmonizome dataset Allen Brain Atlas Adult Mouse Brain Tissue Gene Expression Profiles
Set type: tissue
Association: gene-tissue associations by differential expression of gene across tissues
Measurement: gene expression by in situ hybridization

High expression (931):
FAM181B, LRCH1, HPX, ACTL7B, ACRV1, BDNF, PLA2R1, NUP155, ASB15, TSLIG2, VPS52, TWSG1, RWDD4, CD180, COL19A1, ENPP1, KMT5B, PLEKHF2, TDRD7, ARHGAP6, ZNF454, DENND4B, LGALS3, PITX2, HIF1A,
BET1, MYLK, CNGA2, FAM161B, BMP10, CST5, FGB, SMTNL2, CD19, ANKRD34A, JPH2, PRDM9, TGS1, LIN28B, RAD51D, HACD1, FAH, RNF135, CFAP77, IRGQ, SPACA7, SCAMP4, NTM, LRIT1, VWA1,
PLAAT1, BTF3L4, AADAT, FHL5, EMG1, CANX, CCDC127, SMPD2, TNFRSF10A, TAPBPL, DTD2, SERPINA12, RNASE4, CENPN, C2orf80, NLRC4, COL4A1, RPSA, COL11A1, EPHB1, G6PC1, TTLL12, CDC42EP5, CEP41, C4orf33,
MYOZ1, SNX4, NECAP2, ZDHHC4, ZNF518B, SUFU, EBF3, NRP2, ARRDC2, DPPA4, TMEM79, CREBZF, DENND2B, RAB3IL1, ADAM28, MEPCE, RRH, SIRT4, TRIM71, CDC14A, IL10RB, ANXA1, YTHDF2, DES, PCDHA2,
ERBB4, CHIT1, RNASE2, RAB30, HMGCS2, MB, SPTSSB, OR52H1, NMRK1, H2AZ2, FGF19, DMRTB1, NUPR1, ME2, SCN7A, USP29, TMEM196, VPS16, APOF, OXLD1, CHRNB1, DNAJB13, CAPN9, AMZ1, PHOSPHO2,
NUTF2, MMP12, SLC39A7, CTSE, ZNF879, IFNLR1, FASTKD4, REPS2, CLCC1, LOC102723903, NOXA1, PROM2, C1GALT1, PPM1N, BGN, ORMDL3, IL6R, FGF21, CDCA7, CENPQ, RPS27L, CTH, NRSN1, DUSP13B, POLR1D,
CES4A, BAIAP2L2, CHTF18, CRYBG2, PLSCR3, ADM, SERPIND1, MST1, EFCAB5, ARMCX3, GBP5, CKAP2L, ART4, MRC1, RPP21, CD74, EPHX3, ERG, PWP1, CD320, SDSL, MS4A8, POFUT3, MSH4, CHAD,
IPO9, OASL, LAIR1, PRKX, PAPSS1, SLCO1A2, UPK1B, DUSP2, RFC4, BRI3, NOS3, RSPH3, CYBB, C1QTNF6, WT1, AFM, ADCYAP1, POLD2, SLC16A10, GPT, C11orf86, EFR3B, TMPRSS11A, OR1Q1, OR51I1,
RALYL, CARF, INTS3, CPN1, NOX4, CMC2, TM9SF4, GPATCH2, ISL2, NXNL1, TMEM209, CDHR2, NFIL3, COL4A2, PEX11G, RHOC, WBP4, SMIM5, CD163, CSHL1, ZNF354A, CSN2, MPZL3, TMPRSS6, USH2A,
GJB5, STXBP2, DCPH1, LRIT2, KCNH8, NHLH2, CABP4, FAF2, FOXA1, HYAL4, ELF3, MEOX1, CCL22, GHDC, PNPLA2, IGF2, MUC13, PTGER1, CCDC8, NFYC, MKRN1, IZUMO1, CHRM5, KRABD3, PTCRA,
TMEM89, MAPK1IP1L, BYSL, RNASE10, ALKBH8, TWIST2, WBP1, MTIF2, RHPN2, GPR22, CDK20, RYR3, DHX34, NXPH1, CDC16, EIF4EBP1, KRT31, HOXA4, NOM1, USP37, BRF2, TMTC4, ARHGAP10, ANKS6, CHRDL1,
MYOC, SULT1C3, SPMIP8, HYAL1, LAD1, SENP7, PHLPP1, SLC6A3, CD44, HECA, ZNF622, PRORP, TMEM37, FBP2, CCL2, COP1, CPNE1, DGKB, RAB44, MCM3, BRD1, GK2, CDK18, BAG2, HADH,
GSTA3, PTCHD3, THUMPD1, NTSR1, SAMHD1, KMO, PSME3, TMEM145, DPY19L2, SYK, PRKAA2, ARMC7, TSPAN17, JADE1, STAB1, RP1L1, OR1B1, CREB3L3, KEAP1, CLDN7, MPV17L2, EID2B, PTGDS, CPXM1, SLC38A10,
FETUB, SDF4, DNA2, RGS1, ANKRD11, AIDA, P4HTM, MYBPC2, P2RY10, ITLN1, FAM227A, ARF6, ALPK3, TUBD1, BPIFA3, KLHDC3, CLSTN2, BATF3, ZMYND19, COL1A2, SPATA9, CCDC71L, FAM81B, SLC5A11, HHAT,
BBC3, ZBP1, NYX, SHCBP1, RDH10, GALNT1, TSPAN8, FAM50A, TMEM184B, AQP7, PRSS50, GHRHR, MTMR9, MBD3L1, PARVG, RAD51B, CAPS2, TOP3A, FTCD, SOX13, CCT4, NOTO, C14orf119, PPM1J, CISH,
RBP3, ITIH1, CBLC, PCDHGC4, PTGS2, ANXA13, ZBTB37, BLOC1S4, GNB3, MYH7, NIM1K, CRP, CD86, NMRAL1, RPL37, SCG2, GAST, GABRP, HSPA4, TAF9B, NT5C3A, PDGFRB, MGARP, COL4A5, ZG16,
FKBP6, CDT1, DPH6, C1orf146, OTOP1, LAMA4, MANBA, ADAMTS2, CSNK1E, CFAP300, BRINP3, GDPGP1, PREPL, TRAPPC5, DENND3, MAGEA11, DGAT1, EPO, ALDH1A3, RAB29, FLII, EBPL, ANPEP, PLEKHM1, CLIC6,
GGCX, CRIP3, HYAL3, MTSS2, IL1RN, CDK5R2, MMP11, COX16, GEMIN4, PRRX1, HIGD1B, FCF1, FBXW2, DNAJB8, KANSL3, KANSL1L, TMEM273, SLC15A3, ERO1A, CD300E, OSER1, KPNA7, COMMD8, KCNG2, CYP21A2,
HORMAD1, MOGAT2, ETAA1, PCBD2, CHCHD5, PRSS58, TAP2, AURKA, LRR1, SAT2, CTNS, NIPSNAP3A, CHMP2A, MPZL2, CNTN5, METTL22, RGS13, EML6, TDRD1, OBI1, FGL1, FGF3, IL2RA, GABRG2, AAAS,
ZNF91, SLC13A3, MYOT, LDOC1, TCF25, LLGL2, DCDC1, UPF3B, TXNRD2, ODF2L, TACR3, RHPN1, CCSER1, ZHX1, NHLH1, FLNA, EFCC1, DNER, CARMIL3, DMBT1, PUS7, GABRB1, RHBDF1, PPEF2, GRAMD2B,
MBL2, TMX3, PPIE, ACTN2, FMNL3, BRCA1, ALDH3B1, TMPRSS11D, LINGO4, ST6GALNAC3, CYP2E1, DAXX, PGM2, DAND5, CRNKL1, SPG7, NKG7, CPA5, NAPRT, FMOD, TRIM31, MIOX, FBLIM1, PLSCR1, SELP,
MINDY1, SMAD5, KRTCAP3, ZNF208, SH3TC1, MEX3C, URI1, EMC6, PLA2G10, RBBP8, DCLRE1A, RPRM, F13B, PSMG2, WDR55, FANK1, SPMAP2L, CFAP58, FGFBP3, FIBP, DHPS, GDPD3, MTBP, ABHD4, PGLYRP1,
NRIP2, SLC28A2, HGD, PARP8, RBL1, EGF, LOC81691, OAZ1, FABP5, PRG3, HPN, GOLGB1, BPIFB3, IFIT1, S100A6, PTGFR, SGCZ, CMKLR2, SLC7A5, LRG1, CHCHD1, AKR1D1, PNN, GRM2, POLR2H,
MTARC1, C1orf53, CST8, TRABD, PICK1, TEAD2, USP9X, XIRP2, ALDH9A1, ISX, SKIDA1, CADPS, ALPG, MAST2, FLT1, DECR1, TXNDC17, STK3, PHETA2, TRMT11, AARSD1, SYNGR1, NDFIP1, ERMARD, RNF151,
RCBTB2, NLRC3, TARM1, FECH, SLC46A3, CELA1, DPEP1, SERPINB12, SERPING1, FBLN5, ZNF251, KATNA1, CFAP418, GNB1L, ORAI1, RCAN1, TJAP1, WDR6, CP, RIPOR3, B4GALT4, DNM2, TBX6, C1QTNF2, AP2A1,
BCS1L, DCAF11, KLHL1, DNASE2, RYR1, ASNSD1, IGFBP1, GREM1, IGSF3, PYY, EPCAM, EMP3, ADPGK, TMEM205, CTNNA3, PTS, CALB1, BPNT1, ABHD5, CINP, OR8I2, VTN, ZNF628, MAN2A1, IGBP1,
PPIH, SPRTN, UMOD, MOCOS, ARPC1B, SERINC1, INHBC, LPCAT1, DYNLT5, HJV, CEBPG, GLCE, ZNF593, ZKSCAN5, CATSPER3, TCAF2, SLAMF7, STAT6, PTPN13, PAPPA, TEX11, VKORC1, MLLT11, LMOD2, PILRA,
ADGRV1, BIRC3, UBE3A, OR2C1, CCNE2, SDAD1, IFIT2, NAT2, CD300C, EARS2, COLEC12, BTG4, YDJC, SRGAP1, CD84, MPG, HSD17B2, PYGM, ABCB11, SIRPB1, IDH2, ACTL6A, TBC1D10C, NDST2, GFI1,
ARHGEF10L, FCRLA, TRAF3IP2, CYP39A1, LETMD1, PELI2, OGFOD3, LOC102723899, ZBTB49, MYH13, LYRM4, RSAD2, CWC15, WEE2, KYAT1, MED19, BAIAP2L1, HOXB1, VPS72, ATP11B, TM2D3, D2HGDH, KIAA1328, FCER1G, DGKA,
TOB1, C9orf152, ITGA11, TCL1A, LMF1, PRAP1, SLC35F6, METTL21A, PLIN4, ASB9, SOX6, ALDH1A2, MTX2, TMTC1, MICALL2, ACAD10, CYP7A1, TBC1D12, UBE2T, IDO1, MUSTN1, SYPL2, GPR4, SLC8A3, OPTC,
PAM, NLRP2, BOLL, CAPZA3, CENPI, NLRP9, HDC, GPS1, ITGAE, FBP1, CNR2, OLFML3, SERP1, PLA2G15, SCP2, RAI14, LYZL4, CTXN2, F3, SLC17A2, PDIA5, SHE, COX7A2, RAMP2, SPMAP1,
TWF2, IGSF1, RSU1, LIN9, GUCD1, LYZL1, DCTD, ENTPD1, CASP9, MOB3A, SETDB2, IGSF6, ATG16L2, FERMT1, CALHM2, CRTC3, C16orf90, ANXA9, DENND2C, ARR3, ALDH18A1, TMEM97, PSMG1, REEP3, SSBP1,
TRIM7, FBXO32, ATOH1, PCDH20, NCF4, MMP8, ZC3H8, RNF212, FOXL1, PRKAG3, CD1D, SREBF1, KCNG3, PLAC8, LSM1, SPACA3, BMP2, PPCDC, TXNIP, DCN, TRIP11, SEMA4G, TTC36, RABL3, BARD1,
TMC3, MFSD6L, CPXM2, UTP4, REC114, WRAP73, CIDEB, TRIM27, RAB7B, CALR3, RAD51, TP53INP1, LRRC8D, CA5A, CDK14, C11orf65, PTRH2, NSG2, SYNGR3, SPINK1, RPS13, MYPN, GPR142, MAMDC2, AVPR1A,
NPFFR2, CLDN5, SLITRK3, ITGBL1, SCRG1, LYPLAL1, EEF1E1, GRB7, TMC6, FXYD5, CD200R1, KRT13, ANAPC4, KLHL42, TRAM2, GBA1, ADGB, TGIF2, REG3G, IGFBPL1, FMN1, MBD6, APOC2, SEMA6D, ANKK1,
CCNJ, HPGD, BMP6, PER3, NUFIP1, ARMC12, SELPLG, ELMO1, C2, RXFP1, PTGIS, ST6GALNAC4, SHISAL1, RNPEPL1, OC90, PANX3, SERPINI1, TATDN2, GUCY2D, TOP3B, ADRB2, LMBRD1, CD96, FABP4, SLC35A5,
CCDC158, PPP1R7, PHF1, ZFP90, SLC7A6OS, SOD3, ALDH4A1, MYCBPAP, TRIM6-TRIM34, FBXO43, NEURL2, PRMT6, OGDH, YARS1, CHD4, PLEK2, GNPAT, DPPA2, HOXD10, SDS, ZFHX3, MAJIN, FAM227B, SHC1, USP16,
CRIP1, NHERF1, C1orf50, VLDLR, IGSF10, CYP17A1

Low expression (659):
RNF4, CCDC121, SKP2, GAL3ST3, CABCOCO1, RFT1, TFAP2A, ASXL1, JMJD6, SLC17A7, FGFR1OP2, CFAP53, SLC29A2, CRIM1, DDIT4, SORBS1, ZDHHC8, MARCHF9, TRIM38, MDFIC, MRPL53, FEM1A, HEY1, PHIP, DDX46,
SCO1, NIT1, ATG14, TSEN15, PIN4, UFD1, CCDC60, CCR3, RNF20, LGALSL, TWIST1, KLF8, EIF3H, CENPT, FCRL1, FYCO1, TYW1, OIT3, POLD3, NEK7, VAMP8, CFAP184, PIGW, TOGARAM1, MAB21L4,
MYORG, DIXDC1, WDFY2, TMEM102, CUL9, GPR141, URB1, THOC2, RIBC1, PRDM15, TATDN1, RIPK1, KLK8, CDKN2A, RRP9, PPIL4, PEDS1, SAFB2, RSRC1, RALGPS1, KRT36, PRR3, CD40LG, HKDC1, RNASEH2B,
CFAP69, DCBLD2, F2RL3, NFAM1, ZFAND1, LRRN4, ZFP62, RUNX1T1, ADCY1, STAC, SYNCRIP, LPAR2, WDR64, DSC1, ZNHIT1, TBC1D30, DPM1, DUSP18, RPS6KA1, GOLGA1, SYVN1, SNIP1, GPR157, SHC4, ZNF608,
ORMDL2, WDR82, PCF11, MORC2, ZNF668, LRRIQ3, LDAH, WNK4, MNAT1, OARD1, FABP1, SLC12A9, ODAD3, MPHOSPH10, ATL2, TNFRSF13B, PLEKHG4, HEY2, THYN1, CDHR5, LIN28A, IHO1, C16orf46, CDC37, SLC30A3,
CYB5R2, LMNB1, CD6, ABO, OAS3, TTC13, MSN, ADGRG7, CHD9, C8A, CELSR2, ANGEL1, MFAP3L, DNAJC28, DACT1, PHOSPHO1, RHOBTB1, ZBTB35, LZTS1, DPP7, PMS2, SLC26A9, IFT20, SPIRE1, EPC1,
CSTF1, SCAMP2, MRPL4, YBX2, MFSD8, DGKE, IER5L, KRT75, DGKI, PIGM, PLEKHS1, ARL14EPL, PEBP4, HHIPL2, DNAI1, R3HCC1L, KLHDC1, SLCO2B1, RAB4B, GALR3, ANGPTL4, SYTL1, GUSB, TRIM11, SLC25A37,
OAZ3, CSAD, ASPRV1, LRRC14, MREG, JAGN1, WDR13, VAC14, DPF3, NPTX1, TMEM151B, PSMD12, LRRK1, DNAAF3, FBXO47, PDCD2L, ZNF799, LGI1, CIC, CFAP44, OLFM4, DYNC2I1, MCL1, CCDC110, PRR32,
SAMD7, ABHD6, CHCHD7, SIGLEC8, PDE10A, LACTB, MRRF, FOXK1, NCAPD2, TMEM167B, HSF1, PCOLCE, TESC, DNAAF5, NAALADL1, TRMT61A, ADGRG3, DNAI2, FSTL4, UNC45A, NSUN7, AMBRA1, MED20, RPF1, DIAPH1,
LMTK2, KLF12, APBA2, POP5, SCN11A, NUP214, NSMCE3, TAF3, POLR3H, LRP12, NMNAT1, CCDC187, STIM2, GALK2, GSKIP, DCLK1, POLR3A, CCDC88A, ATP10A, CDKL3, PRADC1, SALL2, SPOUT1, PSMB10, GATAD2A,
ZNF646, CALHM6, GLCCI1, SLC35F3, IL13, XPOT, ZNF367, GTPBP3, BARX1, EFHC1, UNC45B, CHM, WDR89, CCDC93, PROZ, CES5A, ALOXE3, IL17A, NDUFA8, UCN, PINX1, H2BC7, PRSS46P, TENT4A, ADRA1A,
JMJD1C, PRR29, MDH1B, GTSF1L, GIMAP6, TCTN2, TMEM230, TMED9, CLMB, WASF2, KHNYN, ACTR1B, MTDH, ABRAXAS1, GLMN, CTCF, NPPC, ASAH2, MSL2, CCR2, NIFK, OPN4, PWWP2B, LRRTM4, GKN2,
MEAF6, CD70, KIFBP, ZWILCH, CCDC191, NDUFS4, WDR62, MN1, BFSP1, MSC, CFAP299, PARP1, EFR3A, NUBPL, CPNE4, TAF1C, HILPDA, OSTF1, PNPT1, C2CD3, TMEM14A, CCNY, HES2, AMBN, METTL1,
SLC36A3, KPNA6, MPDZ, C1QTNF5, RGS16, SGCA, ADGRD1, MAP7, FBXW7, GAL3ST2, LCP1, PDS5A, DMXL1, NLRP4, CTBP2, EIF4E, ERCC4, CPLX1, FYRD1, OSBPL6, SLC25A46, ERCC6L2, RRM2, ITGB1BP2, TFIP11,
CENATAC, MEIOB, DNAJB14, CNOT7, CDH24, CD8A, SF3A3, EVC, FBXL15, SLC25A40, CDON, DNALI1, JPH1, VPS33B, PIWIL2, TTC33, DPY19L4, WFDC8, SOWAHD, PSPN, CDK8, ZC3H11A, RUVBL2, FAM171A1, TDP2,
GRAMD1B, MOB3C, SALL1, THOP1, CFAP45, BAZ1B, CEP76, ZDHHC11, IMP4, NCAPH, POLDIP3, CCDC174, ANKRD35, LIFR, LOC100652824, TBC1D19, BRAP, TBC1D2, NASP, MYBL1, SST, GLP2R, PKP2, TMEM232, TK1,
KIF2B, DUOX1, SRL, GEMIN6, FOXI2, SSTR4, SBSN, BMP1, KLHL40, SLITRK5, NUDT11, PDCD10, YWHAZ, SEC11A, TRAPPC3, C19orf18, RASEF, PRPF39, IFNGR1, FAM90A1, FBXO34, KIF21B, CC2D1B, TRIM9, GDNF,
GRIN2A, SRP72, TLR7, NETO2, NUP188, SYT15, ITPRIP, PTGES, IGF1R, NRCAM, PUS3, IFT140, ISG20L2, KLHL41, ACVR1B, SKA1, LIN7B, ATP2B1, KPNA4, SOX30, LRRCC1, CFAP221, IRF4, DCAF15, AHCYL1,
FBRSL1, METTL4, IBTK, TIAM1, DPP3, SLC45A4, PAQR9, NCKAP1L, THSD7A, HOMER3, GAD1, TBL3, CUEDC1, CA7, FCGR1A, NANOS2, SSUH2, ZDHHC7, THAP12, CCR9, UFM1, ULK1, ABCC10, PARP2, FAR2,
SEC16B, SLC10A7, ADGRB3, BCL7A, NAA40, MED22, VIRMA, FEZF2, BOD1L1, MLEC, PLCXD3, MSH3, ADCY9, PHF21A, GPATCH1, IRF2BP1, LIPE, MSH2, YOD1, TMEM216, SACK1A, CCDC13, WDR76, PSMA8, GCDH,
CCDC87, TTLL4, FAM13C, LRRC38, DDX28, PDIA4, RBM22, CIPC, ZNF804A, H2BC18, SERTAD2, C1orf159, FKTN, CHST2, ZKSCAN3, TMEM60, KCNK6, RBP2, OVOS2P, OR10C1, TTI2, HARBI1, ATP4B, RS1, SCGN,
RNF146, WBP11, EVC2, DNAH10, PYROXD1, CLVS1, GAPDH, YIPF3, MRPL3, NPM3, ASB11, HAPLN1, AMIGO3, STRC, KCTD17, SERTAD1, CHRNA10, TDRP, C8G, VARS2, TRIOBP, BRSK2, MCU, RAD54L2, CDYL,
IRX6, SVIL, CFAP100, EMC7, ZNHIT2, PCNX2, SLC41A1, ZNF226, EIF5B, ZGRF1, LKAAEAR1, IWS1, NOL9, MYO3A, DUSP28, PLXNA2, CEP192, NAPA, ITPRIPL1, AP4S1, MYOM2, SLC75A1, SFXN5, ALPL, IGFN1,
PLEKHO1, DDHD2, BICDL1, BTBD2, MTMR3, ATP5MK, MTPAP, NQO2, USP44, LRP8, IFT88, CYB561A3, NAAA, MYPOP, CDKN3, UPK2, VPS13B, RSL1D1, PNPLA5, ZNF516, TAB2, TRIM29, CCL13, RP2, COG4,
C8orf82, STARD13, INCA1, EHD3, GAL3ST4, PRAG1, QTRT2, RNF157, ARL4D, RND3, PREB, PSMD6, HEBP2, KNOP1, PRP4K, GANC, CDCP1, ATP9A, TRAK1, LOC101928220, AK9, TAB1, GPR61, GTSF1, MEF2A,
MRPL30, SCTR, UNC13D, TTC39B, MEFV, NPR3, RPS19BP1, TCEANC2, PLEKHM2, MED26, SPINDOC, GK, FYB2, CREBBP, RIPOR1, IRF2BPL, CYP4A11, C6orf120, FUBP1, PLPBP, TET1, KLHL30, AREL1, ENY2, SEC13,
GMPPA, CD2AP, MAP2K7, STK10, PRKAG1, KRT79, RALY, PEAK1, KNL1

Gene list: submammillothalamic nucleus
